Organism: Homo sapiens
Source: Enrichr library Rummagene signatures
Set type: gene sets mined from supplementary tables of open-access papers
Resource: https://rummagene.com/

Labelled up (75):
ABAT ABCC5 ADA AK1 ALOX15B ATF3 BAIAP2 BAK1 BAX BTG2 CASP1 CCND3 CCNK CD81 CD82 CDH13 CDK5R1 CDKN1A CDKN2A CDKN2B CEBPA CTSD DCXR DDB2 EPHA2
EPHX1 EPS8L2 FDXR H1-2 H2AJ HRAS HSPA4L IER3 IER5 INHBB IRAK1 JAG2 MAPKAPK3 MDM2 NDRG1 NINJ1 NUPR1 PCNA PITPNC1 PMM1 POLH POM121 POM121B POM121C PPM1D
PRMT2 PTPN14 PTPRE RAB40C RACK1 RAD51C RAP2B RB1 RPL18 S100A4 SDC1 SEC61A1 SERPINB5 SFN SLC3A2 ST14 TAX1BP3 TCHH TNFSF9 TOB1 TP53 TRAF4 TRAFD1 VAMP8 XPC

Set: PMC5364060-NIHMS808256-supplement-supp table1.xlsx-ES Pathway Up - Genes-P53 Pathway
Study: PMC5364060
